Organism: Homo sapiens
Source: Harmonizome dataset GO Biological Process Annotations
Set type: biological process
Association: gene-biological process associations from curated gene annotations
Measurement: association by literature curation

Genes (6):
IRF3 LSM14A MAVS IRF7 IFIH1 RIGI

Gene list: cytoplasmic pattern recognition receptor signaling pathway in response to virus
Any series of molecular signals generated as a consequence of a virus or viral RNA binding to a pattern recognition receptor (PRR) located in the cytoplasm. Cytosolic PRRs such as RIG-I (DDX58) and MDA-5 (IFIH1) detect RNA synthesized during active viral replication and trigger a signaling pathway to protect the host against viral infection, for example by inducing the expression of antiviral cytokines. (Gene Ontology, GO_0039528)
Link: http://amigo.geneontology.org/amigo/term/GO:0039528
